inositol lipid-mediated signaling
Homo sapiens, Harmonizome dataset GO Biological Process Annotations 2015

A series of molecular signals in which a cell uses an inositol-containing lipid to convert a signal into a response. Inositol lipids include the phosphoinositides (phosphatidylinositol and its phosphorylated derivatives), ceramides containing inositol, and inositol glycolipids. (Gene Ontology, GO_0048017)

Link: http://amigo.geneontology.org/amigo/term/GO:0048017
Set type: biological process

Genes (133):
PREX2, RHOA, GRB2, CD28, FYN, CSF1R, ERBB2, NYAP2, TNRC6A, PIK3CG, EGF, CDKN1B, NRG2, PI4KA, PIK3C2G, TNRC6C, FGF4, RPS6KB2, EDN1, RICTOR, NF1, FGF9, MOV10, PIK3CB, IGF1,
FGF1, ZP3, PDGFA, RPS6KB1, NRG4, FGF22, MLST8, FOXO1, IRS1, TYRO3, PIK3R1, PHLPP1, FGF18, CASP9, NRG1, PIK3R2, TRIB3, FGF10, NR4A1, FGF20, TNRC6B, PIK3C3, TSC2, PLEKHA1, EGFR,
FGF17, PDPK1, FGF8, CREB1, GAB1, AGO1, KL, IRS2, NGF, KLB, LCK, GAB2, PIK3C2B, VAV1, SIRT2, PTAFR, GPR143, FGF2, CDKN1A, PDGFRA, CD80, AGO3, CD19, IGF1R, KIT,
NYAP1, PI4KB, FGFR4, PIK3CA, OGT, PDGFB, PLCH1, GATA3, HTR2B, FGFR1, NPR3, NTRK1, GSK3B, PHLPP2, PIK3R5, FOXO4, FGF5, AKT1, BAD, PIK3CD, FGFR2, BTC, C1QBP, HTR2A, PTPN11,
HBEGF, PDGFRB, ERBB4, LTK, MDM2, PIK3C2A, THEM4, MTOR, PTEN, INPP5F, FOXO3, AGO2, NCS1, MAPKAP1, GSK3A, FGFR3, CA8, FGF16, TRAT1, FGF6, FGF19, AGO4, CD86, AKT1S1, FGF3,
FRS2, EREG, FGF7, CHUK, ERBB3, GSN, KITLG, FGF23
